Organism: Homo sapiens
Source: Harmonizome dataset Reactome Pathways 2024
Set type: pathway
Association: protein-pathway associations from curated pathways
Measurement: association by literature curation

Genes (17):
ALOX12 ALOX15 ALOX5 CYP1A1 CYP1A2 CYP2C8 CYP2C9 CYP2D6 CYP2E1 CYP3A4 EPHX2 GPX4 GSTM4 HPGD LTA4H LTC4S PTGS2

Gene list: Biosynthesis of DHA-derived SPMs
Link: https://reactome.org/PathwayBrowser/#/R-HSA-9018677
